astrocyte cell migration
Rattus norvegicus, Gene Ontology annotations

The orderly movement of an astrocyte, a class of large neuroglial (macroglial) cells in the central nervous system, the largest and most numerous neuroglial cells in the brain and spinal cord.

Identifier: GO:0043615
Synonyms: astrocyte migration; astrocytic glial cell migration
Parent terms: is a glial cell migration
Aspect: biological process
Evidence codes: IEA electronic annotation; IEP expression pattern; IMP mutant phenotype; ISO sequence orthology; ISS sequence or structural similarity

Genes annotated directly (7):
- Mmp14 (matrix metallopeptidase 14): involved in, IEP PMID:16265672
- Apcdd1 (APC down-regulated 1): acts upstream of or within, ISO
- Hexb (hexosaminidase subunit beta): involved in, IEA; ISO
- Ccl2 (C-C motif chemokine ligand 2): involved in, ISO
- Ccl3 (C-C motif chemokine ligand 3): involved in, ISS; IEA; ISO
- Arhgef7 (Rho guanine nucleotide exchange factor 7): involved in, IMP PMID:17081755
- Scrib (scribble planar cell polarity protein): involved in, IMP PMID:17081755
